barr (barren)
Drosophila melanogaster, TFLink, small- and large-scale evidence

Targets (525):
wb-RB, CG1648, wcy, CG14414, Vha68-2, CG13707, Adf1, gudu, htk, klar, g, cv-c, CG30377-RA, CG42663, l(3)82Fd-RQ, Tpst, gol, rib, CG17224, CG33453, x16, Tpi, l(3)82Fd-RN, alphaKap4, CG15658-RA,
Actn, CG6023, CG12236, ec, kek1-RA, LysB, Oda, slo, CG18135-RD, plum, esn, CG17681, crp, Naa15-16, Men-b, Pfas, Myo31DF, l(3)82Fd-RB, form3, CG34005-RA, cib, aKap4, galectin-RA, wb, Polr2I,
Mbs-RA, CG42741, PAN3, drl, MCU, KP78a, Tis11, bark, prage, CG10332, MFS3, Mp, dnc, Mtp, Tmhs, form3-RA, Mekk1, pyd, FER, chico, Pde11, CG34347, P5cr-2, Vha55, inc,
Aprt, mtd, Ugt316A1, beat-Ia-RA, tun, ttk, Cnx99A, RpS17, Wnt5, CG4970, CG32301-RC, CG32782-RC, B-H1, Fili-RC, mtSSB, CG3104, CG1360, Ccdc56, Dp1, CG17264, TfIIA-S, SmD3, CG32301, mnb, Fancd2,
Hml, chif, Mvl, Syp, Tak1, shtd, itpl2, Snp, GstT3, AstC, CG18428, tx, gdl, sgg, CG31710, Nup58, COX6B, sgll, wdb, kek1, Rtf1, be, east, mRpS14, mub,
mt:ND3, fas, mtTFB1, hth, CG45086, Daxx, CG12123, CG3358, CG7149, Ogdh, sky, nAcRbeta-21C-RB, CG34005, CG42268, pk, Diap1, sd, Pex11c, CG11872-RA, pyd-RJ, ras, Pka-C1, CG3939, CG18135, Lasp,
kmr, Nelf-A, dnt, jog-RB, CG4565, pico, Fic, Rcc1, Sas10, dgt1, Hrb27C, jar, BcDNA.GH02439, bves, cu, Psc, Agpat1, nej, Set2, Gtpx, tacc-RA, CG30089, ush, Exn, nkd,
CG12075, CG34033-RA, Taz, drongo, CCKLR-17D3, l(3)82Fd-RG, CG34015, CG11714, Pvr, velo, CG33171-RE, CG34005-RB, THADA, CG13501, Aps, CG15246, CG1468, Ncc69, CG10600, CG31279, Chro, Ccdc85, Atg8a, NFAT, TER94,
pkaap, Atox1, Fuca, shot, CG8249, CG12828-RA, Syx1A, CG13086, Lnk, raskol, CG15930, CG30380, CG5149, Cyt-b5, BTBD9, scra, Tig, corto, CG30289, simj, dod, 14-3-3zeta, MFS10, Mst84Dd, drongo-RE,
Pomp, Sar1, nemy, Sec61alpha, CG6294, Dpit47, Rpp20, croc, CG11825, Gga, nrv2, Shrm, sns, Hers, MsR1, aos, Magi, Gyg, Scr, SNRPG, Tim17b1, CG11870-RC, mEFTs, CG13896, chrb,
beat-IIIc, zfh1, CG18135-RA, CG34371-RA, CG33474, CG43954, mt:CoIII, dco, RpS28a, CG33474-RA, CG12772-RA, CG2993, CG33080, eIF4EHP, Nrt, Rcd-1, sog, pan, CG8067, Rala, CG32812, CG6683, klu, Pvr-RF, E(Pc),
CG12828, Toll-7, Fkbp14, lace, Idh3a, pum, Socs36E, Pngl, jvl, Tm1, bcd, CG12211, Pde8, Cam, CG30377, emc, E5, Plp, Tlk, beat-Ia, sns-RA, Strip, r-l, Pvr-RA, Spp,
msi-RB, usp, smp-30, Nuak, lawc, foxo, Axn, CG14990, Sur-8, CG7120, aus, CG13928, Vha13, mld, CG31038-RC, Eglp1, dhd, dsx, comm, CG11444, sty, CG17838-RF, CG31038, CG14795, Galphai,
CG7029, ssp3, l(3)82Fd-RM, Top1, Eip63E, pdm3, msi, Adar, RhoGEF3, hoip, robo2, KP78b, Abl, CG44245, Egfr, CG8927, Ppox, Jheh2, stx, CG5767, Ziz, CG2082, imd, otk2, Ppa,
E2f1, Gdap2, alphaTub84B, mdy, RpS10a, Tailor, CG14990-RA, tei, east-RB, RabGGTa, CG15211, Pgant4, Pvf2, egl, CG7512, CG13192, bib, His2Av, PolI, tko, Lac, par-1, IM18, CG5180, rho,
Fcp3C, mirr, sr, l(3)82Fd-RJ, tsh, ex, Eip74EF, CG17838-RE, EcR, RpL30, CG9406, CG33932, Dlg5, CG11790, mthl1, itpl1, tzn, CG4313, CG9896, Jhe2, ball, CG14762-RA, RpS21, CG46311, CoRest,
tacc, ver, Dab, CG6788, CG8939, CG18428-RA, Rbp2-RB, mld-RA, Drat, CG12054, arr, sals, Galphaq, CG9480, GstT4, CG18065-RA, CG43102, CG14755-RA, CG8185, Doa, Sfxn2, MTF-1, edl, Fili, side-V,
wgn, shps, mRpL18, tlk-RC, CG14235-RA, nAChRbeta3, Mgat2, CG31688, CG7460, frtz, Ssl1, CG8841, CG14762, opa, Teh1, Klp98A, Glycogenin-RB, yrt, CG33047, snRNP-U1-70K, CG7692, Tfb4, CG10348, Ufd1, unc-4,
pug, cindr, Mbs, NaPi-III, CrebB, Vm32E, RapGAP1, Kdm2, CycB3, BORCS7, CG11109, CG6329, RyR, hppy, Bx, CG6299, CG18135-RC, fz, PheRS-m, Nup205, Cln7, galectin, pasi1, ITP, salr,
otk, Egfrap, DmsR-1-RA, Reg-2, NLaz, Tollo, CG1998, cpo, Lapsyn, Mef2, eIF4H1, CG6094, Rubicon, Dhc36C, CG1809, milt, drongo-RC, cnc, CG1142, CG42534, fas-RA, CG34033, scny, Ptp99A, Snx3,
CG8173, TrxT, dmrt93B, CG11658, CG3698, CG14929-RA, nrv1, sick, smal, CG42663-RB, CG5823, CG17681-RA, tacc-RE, Ptp10D, Pdk1, RpS11, Arf1, Pvf3, Indy, CG45218, Fatp3, DPCoAC, nub, CG31279-RB, CG4949
